Curated Gene Ontology annotations of one organism
Evidence codes: IPI physical interaction

protein binding (molecular function, GO:0005515)
- mtd (Tail fiber receptor-binding protein): enables, IPI with UniProtKB:Q03035 PMID:16170324; enables, IPI with UniProtKB:Q03035 PMID:18532877

Organism: Bordetella phage BPP-1
